Relations of Homo sapiens TMEM258 in MSigDB transcription factor motif sets, through Pathway Commons

TMEM258 has its expression controlled by ARNT; ETV4; FOXF2; FOXJ2; MAX; MYC; NR3C1; SOX9; SREBF1.